Organism: Homo sapiens
Source: DoRothEA, low-confidence levels D and E
Confidence scale: A (highest, curated) to E (lowest, predicted from motifs or co-expression)

Confidence E, positive mode of regulation (56):
- ACSL6 (acyl-CoA synthetase long chain family member 6)
- ACTA2 (actin alpha 2, smooth muscle)
- ANKRD6 (ankyrin repeat domain 6)
- ARAP3 (ArfGAP with RhoGAP domain, ankyrin repeat and PH domain 3)
- ARIH2 (ariadne RBR E3 ubiquitin protein ligase 2)
- ARL10 (ARF like GTPase 10)
- ATP8B2 (ATPase phospholipid transporting 8B2)
- C3orf70 (chromosome 3 open reading frame 70)
- DENND5B (DENN domain containing 5B)
- DMTF1 (cyclin D binding myb like transcription factor 1)
- DOCK3 (dedicator of cytokinesis 3)
- FAM124A (family with sequence similarity 124 member A)
- FNBP1 (formin binding protein 1)
- GPRASP1 (G protein-coupled receptor associated sorting protein 1)
- GRK3 (G protein-coupled receptor kinase 3)
- HECTD2 (HECT domain E3 ubiquitin protein ligase 2)
- IFT80 (intraflagellar transport 80)
- ITPR1 (inositol 1,4,5-trisphosphate receptor type 1)
- KLHL42 (kelch like family member 42)
- MICAL3 (microtubule associated monooxygenase, calponin and LIM domain containing 3)
- PBX2 (PBX homeobox 2)
- PLCB1 (phospholipase C beta 1)
- PPP1R12A (protein phosphatase 1 regulatory subunit 12A)
- PPP1R12B (protein phosphatase 1 regulatory subunit 12B)
- PTGES3L (prostaglandin E synthase 3 like)
- RASSF2 (Ras association domain family member 2)
- RASSF3 (Ras association domain family member 3)
- RGS11 (regulator of G protein signaling 11)
- RIC3 (RIC3 acetylcholine receptor chaperone)
- RNF150 (ring finger protein 150)
- SACS (sacsin molecular chaperone)
- SAMD14 (sterile alpha motif domain containing 14)
- SEPTIN6 (septin 6)
- SNX25 (sorting nexin 25)
- SUPT7L (SPT7 like, STAGA complex subunit gamma)
- TBC1D1 (TBC1 domain family member 1)
- TCEAL2 (transcription elongation factor A like 2)
- TLN1 (talin 1)
- TTC7B (tetratricopeptide repeat domain 7B)
- VCL (vinculin)
- VN1R1 (vomeronasal 1 receptor 1)
- ZIK1 (zinc finger protein interacting with K protein 1)
- ZKSCAN8 (zinc finger with KRAB and SCAN domains 8)
- ZNF134 (zinc finger protein 134)
- ZNF135 (zinc finger protein 135)
- ZNF208 (zinc finger protein 208)
- ZNF229 (zinc finger protein 229)
- ZNF304 (zinc finger protein 304)
- ZNF382 (zinc finger protein 382)
- ZNF417 (zinc finger protein 417)
- ZNF418 (zinc finger protein 418)
- ZNF518B (zinc finger protein 518B)
- ZNF548 (zinc finger protein 548)
- ZNF549 (zinc finger protein 549)
- ZNF551 (zinc finger protein 551)
- ZNF671 (zinc finger protein 671)

Transcription factor: ZNF154 (zinc finger protein 154)
